Set: multi-eIF complex (GO:0043614)
Species: Saccharomyces cerevisiae
Database: YeastEnrichr library GO Cellular Component 2018
Set type: genes annotated to a Gene Ontology cellular component

Genes (10):
RPG1, SUI1, SUI2, TIF5, PRT1, GCD11, TIF34, TIF35, SUI3, NIP1
